microRNA set: Rheumatic Heart Diseases
Species: Homo sapiens
Database: miEAA, HMDD precursor

microRNAs (4):
hsa-mir-3909, hsa-mir-1299, hsa-mir-205, hsa-mir-1183
